# HOXC12 (homeobox C12)

Organism: Homo sapiens
Source: ChEA3 tissue library, prostate
Content: genes co-expressed with the factor in samples of this tissue

Co-expressed genes (300):
TGM6, SAGE1, UGT2B17, SDHDP1, PFKM, REPIN1, TMEM38B, FOXRED2, HOXC13, MAGEA3, MAGEA6, LRRTM1, PEX5, NXF2B, IPO8, ALOX15, LRRTM3, ATP5F1B, MAGEA2, ETFA, HSPD1, SRSF8, PCCB, MAGEA2B, MID1IP1,
MRPS35, LARS2, CS, MRPS27, WNT10B, CILK1, SMKR1, MAGEA1, ST3GAL1, OPRK1, GTF2H2B, THNSL1, CCDC177, TIMELESS, NAPEPLD, CNTNAP4, TMEM63C, ECH1, HPR, SEPHS2, DLD, NUCB2, PACSIN1, LDHD, SLC27A2,
ABHD10, NIPSNAP1, RPL22L1, AIFM1, CXorf49, CXorf49B, UQCRC2, OR8A1, PRMT6, CDIP1, MAGEF1, ABCA17P, RMDN3, CBX3, USP5, MAGEA12, DHX36, POLD2, AP1S1, CDK14, FH, FIGNL1, ME1, MPP2, NXPH4,
TLL1, CBS, FAM218A, SEC61A1, ATP5MF-PTCD1, MBLAC2, HNRNPL, MDH2, DARS2, PODXL2, YWHAE, MYO5BP2, APEH, ATIC, PAICS, GLYR1, E2F3, GAGE2E, SMIM45, PDHX, DNAJC22, ACO2, WDR88, GPER1, PNMA3,
DLAT, OR8G3, C11orf71, ATPAF1, MAGEA4, SYNGR3, PRDX2, CSAG1, EARS2, AP002414.1, POLRMTP1, PMS2, NDUFS2, OR8G5, SLC25A10, EID1, DHFR, DUX4L35, EPHX1, AMHR2, FRAT2, SLC25A11, FANCF, YIF1B, ACY1,
OR7E62P, MTCH2, CREBL2, GHITM, PCDH11X, RP11-1267H10.4, MAT1A, GTF2H2, NADK2, PPFIA3, ECHS1, ACOT2, FECH, TMEM97, GPRASP2, HTR2C, GSC, RP11-173M1.5, IL17D, PMPCB, NUP210, AIF1L, GRIN2C, ADGRL1, HSD17B8,
ASPHD1, WSB2, LIM2, PIGW, CMBL, NDUFB4, GPI, YWHAG, IFNL3P1, ATXN10, XPOT, EIF4A1, RUVBL1, CYB561, NXF2, ACAD9, TLCD1, LMNB1, GTF3C6, PNPO, SLC50A1, DHRS13, PRDX3, RP5-1028K7.3, SFXN1,
HLTF, PBK, TMEM186, RPA1, ZIC5, POLR3H, CACYBP, MB, RMI1, GCHFR, MMP15, PRKD1, RP11-402P6.12, CCT2, TKFC, GAMT, BEX2, H2AZ1, LHX2, TLE6, GAGE2A, RTL6, AIMP2, RNF187, ACADS,
PDX1, SYNE4, GLS2, MTFR1, HNRNPK, UBB, RABL3, LTAP1, MARS2, CLDND2, FZD9, TUBB8B, TSLIG3B, ABCD1, HADH, ELMO3, MTPN, FMC1-LUC7L2, LONP1, CBX6, ASNSP1, LRFN1, PPAT, LRRC8D, GSR,
GRK1, PHGDH, ALDH9A1, ZBTB42, TPI1, GRSF1, TSNAX, EPRS1, ENOPH1, HOXC6, MACROH2A1, SCML2, PTGES3, ZNF595, MRPS21P1, NECAP1, TMEM106C, UQCRFS1, CCT8, EIF2AK1, P3H4, AP1M2, CCAR2, C6orf120, LRFN2,
MLF2, MCAT, ELAVL1, ATP5F1A, RAB19, PNMA6A, PRKACB, PIK3R4, PHTF2, TRPM2, GGCT, HSD3B7, FADS2, FAM86JP, TIMM17A, EEF1A2, UBE2T, ABCC6P2, GTF2A1, AC004381.6, ZBTB45, SYCE2, MESP2, NACA, CLUH,
F12, RCC1L, NEIL2, TNFSF13, TAFA4, CENPU, DUSP9, PANK1, SHMT1, MME, IARS2, NUDT19, RTN3, WDR72, C1QBP, KBTBD7, SLC25A15, FAHD1, CNOT7, MMUT, CPT1A, RP11-895M11.2, LRRC58, CSAG3, COPZ1
